Organism: Macaca mulatta
Source: Gene Ontology annotations
Aspect: molecular function
Evidence codes: IBA biological aspect of ancestor; IEA electronic annotation

Genes annotated directly (2):
- CLTC: enables, IEA; IBA
- CLTCL1: enables, IEA; IBA

Genes annotated directly: enables, IEA (6):
C6H5orf47 CALY HIP1 HIP1R NSG1 NSG2

GO term: clathrin light chain binding
Binding to a clathrin light chain.
Identifier: GO:0032051
Parent terms: is a clathrin binding
